Set: PMC4682646 F1
Species: Homo sapiens
Database: Enrichr library PFOCR Pathways 2023
Study: PMC4682646
Set type: genes read from a pathway figure of a published paper
Resource: https://pfocr.wikipathways.org/

Genes (20):
- C1S (complement C1s)
- C1S1
- C1S2
- C2 (complement C2)
- C3 (complement C3)
- C4A (complement C4A (Chido/Rodgers blood group))
- C4B (complement C4B (Chido/Rodgers blood group))
- C5 (complement C5)
- CD46 (CD46 molecule)
- CD55 (CD55 molecule (Cromer blood group))
- CD55B
- CD59 (CD59 molecule (CD59 blood group))
- CD59B
- CRP (C-reactive protein)
- FH (fumarate hydratase)
- FLNB (filamin B)
- LTA (lymphotoxin alpha)
- MAVS (mitochondrial antiviral signaling protein)
- TCN1 (transcobalamin 1)
- VTN (vitronectin)
